phagocyte
Homo sapiens, Harmonizome dataset TISSUES Curated Tissue Protein Expression Evidence Scores

A cell, as a white blood cell, that engulfs and consumes foreign material, as microorganisms, and debris. (BRENDA Tissue and Enzyme Source Ontology, BTO_0001044)

Set type: tissue
Association: protein-tissue associations by integrating evidence from manual literature curation
Measurement: association by literature curation

Genes (144):
ABCA10, ABCA6, ABCA7, ABCA9, ACP5, ADAM17, ARHGDIA, ARIH1, ATP10D, ATP6V0D1, ATP6V1C1, ATP6V1E1, AZU1, BANP, BLTP1, C1QA, C1QC, CCL17, CCL22, CCL23, CCL24, CCR1, CCR3, CCR5, CCRL2,
CD14, CD164, CD27, CD300E, CD300LD, CDC42, CEACAM1, CES1, CHIT1, CLEC10A, CLEC17A, CLEC4D, CLIP1, CMPK1, COXFA4L3, CTSG, CTSK, CTSS, CXCL1, CXCL11, CXCL3, CXCL5, CXCL8, CXCL9, CXCR4,
CYSLTR1, DCSTAMP, DUSP7, ELANE, EMILIN2, FBP1, FCAR, FPR2, FUOM, GCA, GPD1, GPR171, HBEGF, HCAR2, HHEX, IFNAR2, IL1B, IL36B, IRF8, ITGB3, JOSD2, LAT2, LCN2, LILRA3, LILRA6,
LILRB2, LILRB4, LITAF, LTC4S, LY6E, LY86, M1AP, MAP4K3, MAP4K4, MARK3, MMP12, MMP8, MMP9, MT1H, NEU1, NFKBIA, NFKBIL1, NFKBIZ, OAS3, OASL, OSCAR, PARG, PDE4A, PIK3C2B, PLBD1,
PPBP, PRCC, PRTN3, PTK2B, RAC2, RC3H2, RPL26, RUNX1, RUNX1T1, RUVBL1, S100A12, S100A8, SCO2, SELPLG, SERPINB2, SIGLEC1, SIGLEC14, SIRPA, SIRPB1, SLAMF7, SLC66A1, SMAP2, SNAP23, SOAT1, STX4,
TAPBP, TCIRG1, TFE3, TLR5, TM4SF19, TMEM176B, TNFRSF1A, TNFSF13B, TNIP3, TOR2A, TREM1, TXN, TYROBP, VMO1, VNN2, VNN3P, VSTM1, ZNF688, ZNF785
